# ribitol 2-dehydrogenase (NAD+) activity

Organism: Arabidopsis thaliana
Source: Gene Ontology annotations
Aspect: molecular function
Evidence codes: IDA direct assay; IEA electronic annotation

Catalysis of the reaction: D-ribitol + NAD+ = D-ribulose + H+ + NADH.

Genes annotated directly (1):
- AT5G51970 (GroES-like zinc-binding alcohol dehydrogenase family protein): enables, IDA PMID:23498864; IEA

Identifier: GO:0050255
Parent terms: is a oxidoreductase activity, acting on the CH-OH group of donors, NAD or NADP as acceptor
